# IL-1 JNK

Organism: Homo sapiens
Source: INOH, ConsensusPathDB

Genes (62):
IL1A, IL1B, IL1R1, IL1RAP, IRAK1, IRAK4, JUN, MAP2K1, MAP2K2, MAP2K3, MAP2K4, MAP2K5, MAP2K6, MAP2K7, MAP3K7, MAPK10, MAPK8, MAPK9, MYD88, PEDS1, PEDS1-UBE2V1, PSMA1, PSMA2, PSMA3, PSMA4,
PSMA5, PSMA6, PSMA7, PSMB1, PSMB10, PSMB2, PSMB3, PSMB4, PSMB5, PSMB6, PSMB7, PSMB8, PSMB9, PSMC1, PSMC2, PSMC3, PSMC4, PSMC5, PSMD1, PSMD10, PSMD11, PSMD12, PSMD13, PSMD2, PSMD3,
PSMD4, PSMD5, PSMD6, PSMD7, PSMD8, PSMD9, TAB1, TAB2, TOLLIP, TRAF6, UBE2N, UBE2V1
